Organism: Mus musculus
Source: MSigDB 2026.2.Mm, Mammalian Phenotype Ontology

Members (29):
Ambra1, Bcl10, Cited2, Csnk2a1, Disp1, Fgf8, Fgfr1, Gpr161, Grhl2, Hectd1, Hif1a, Jarid2, Lmo4, Mesp1, Mixl1, Nodal, Pax3, Pkn2, Poglut1, Por, Smarcc1, Smo, Stk11, T, Tcf7l1,
Tcof1, Tfap2a, Vcl, Zic2

Gene set: MP_ABNORMAL_NEURAL_FOLD_FORMATION
any anomaly in the process by which the edges of the neural plate thicken and move up to form a U-shaped structure called the neural groove
Exact source: MP:0004837
